# Muscular Dystrophy, Facioscapulohumeral

Organism: Homo sapiens
Source: Enrichr library DisGeNET
Set type: genes associated with a disease
Resource: https://www.disgenet.org

Genes (111):
FKRP, TTN, LRP2BP, SGCB, MIR206, GSTT2, DUX4L9, H4C15, LARGE1, FSHMD1B, DNMT3B, COL3A1, CRYM, H4C1, SMCHD1, H4C8, MYF5, PNO1, FGF2, DUX4L1, CDKN1A, TRIM32, RBFOX1, KLF15, MIR411,
PIM1, SDC2, ATRNL1, CDKN3, PTBP1, LOC107987490, CAV3, DYSF, FLNA, SULT1E1, MAP3K8, HSPA1B, EIF3K, H4C6, LMNA, HSPA4, NAT10, RBMS3, SLC25A4, PDLIM3, ANO5, H4C5, LOC107987487, ASRGL1, IRF2,
FSHMD1A, LOC107987489, FHL1, ATHS, SRRM2, FGF1, DBET, SERPINA1, FRG2, LUM, BRD2, FBXW7, LOC107987491, DAG1, ALPP, FRG1, H4C9, PAX3, DCN, H4C4, PRPF6, HSPG2, REN, DCTN3, IRF1,
H4C3, SGCA, CD44, DUX4, ZMPSTE24, ELN, H4C14, LOC107987488, H4C16, CAPN3, ACAN, H4C12, DUX4L2, ADAM2, SLPI, DMD, H4C11, PAX7, TCAP, FXR1, LOC107987484, CTCF, FAT1, LOC107987485, PITX1,
TIMP3, LOC107987486, CCNA1, CCL27, H4C13, EMD, SGCD, SGCG, ASH1L, TP53, H4C2
